mannose-6-phosphate isomerase activity
Candidozyma auris, Gene Ontology annotations

Catalysis of the reaction: D-mannose 6-phosphate = D-fructose 6-phosphate.

Identifier: GO:0004476
Parent terms: is a intramolecular oxidoreductase activity, interconverting aldoses and ketoses
Aspect: molecular function
Evidence codes: IEA electronic annotation

Genes annotated directly (1):
- CJI97_001936: enables, IEA
